Organism: Mus musculus
Source: miEAA, GO Annotations indirect mature

microRNAs (19):
- mmu-miR-124-5p
- mmu-miR-17-5p
- mmu-miR-1b-5p
- mmu-miR-24-3p
- mmu-miR-297b-3p
- mmu-miR-34c-5p
- mmu-miR-466a-3p
- mmu-miR-466b-3p
- mmu-miR-466c-3p
- mmu-miR-466d-3p
- mmu-miR-466e-3p
- mmu-miR-466f-3p
- mmu-miR-466l-3p
- mmu-miR-466m-3p
- mmu-miR-466o-3p
- mmu-miR-466p-3p
- mmu-miR-467g
- mmu-miR-470-5p
- mmu-miR-9-5p

microRNA set: germ-line stem cell population maintenance (GO:0030718)
